PMC5793761 F1
Homo sapiens, Enrichr library PFOCR Pathways 2023

Study: PMC5793761
Set type: genes read from a pathway figure of a published paper
Resource: https://pfocr.wikipathways.org/

Genes (13):
SMAD5 BAMBI SMAD4 SMAD1 SMAD6 SMURF2 BMPER BMPR2 MGP MAK SMURF1 SMAD7 LRP1
